Phenotype: dorsal rectus
Species: Danio rerio
Database: ZFIN single-gene phenotypes, by affected structure or process
Description: Extraocular muscle that inserts at the scleral corneal junction on the dorsal side of the eye. The dorsal rectus is innervated by the oculomotor nerve.  The dorsal rectus and dorsal oblique muscles have overlapping insertions in the adult eye though they have distinct insertion sites in 5dpf fish.
Identifier: ZFA:0000345
Synonyms: dorsal recti; superior rectus
Parent terms: is a muscle; part of extraocular musculature
Aspect: zebrafish anatomy

Genes whose perturbation gives this phenotype (1):
- thraa (thyroid hormone receptor alpha a): (morphology) WT + MO2-thraa ZDB-PUB-121205-29; (decreased amount) WT + MO2-thraa ZDB-PUB-121205-29
